Organism: Homo sapiens
Source: GenCC gene-disease validity submissions

Genes (8):
- PTPN22 (protein tyrosine phosphatase non-receptor type 22): limited (autosomal dominant, PanelApp Australia)
- PDCD1 (programmed cell death 1): limited (autosomal recessive, ClinGen) PMID:10485649 PMID:20410257
- OTUD1 (OTU deubiquitinase 1): limited (autosomal dominant, ClinGen) PMID:30100102 PMID:34876703
- IKZF1 (IKAROS family zinc finger 1): moderate (autosomal dominant, ClinGen) PMID:35333544
- SOCS4 (suppressor of cytokine signaling 4): limited (autosomal dominant, Ambry Genetics)
- SIRT1 (sirtuin 1): limited (autosomal dominant, PanelApp Australia) PMID:23473037
- SOCS1 (suppressor of cytokine signaling 1): limited (autosomal dominant, Ambry Genetics)
- CCDC40 (coiled-coil domain 40 molecular ruler complex subunit): limited (autosomal recessive, Ambry Genetics)

Shown not to apply (2):
- NEIL3 (nei like DNA glycosylase 3): disputed evidence (autosomal recessive, ClinGen) PMID:27760045
- SMG7 (SMG7 nonsense mediated mRNA decay factor): no known disease relationship (autosomal dominant, Illumina)

Disease: autoimmune disease
Identifier: MONDO:0007179
